Organism: Homo sapiens
Source: ChEA3 tissue library, hematopoietic
Content: genes co-expressed with the factor in samples of this tissue

Co-expressed genes (300):
CTB-1144G6.5, IQCF2, RP11-368J21.4, WARS1P1, GJA8, EIF4A1P12, LPAR2, AP002381.2, PAFAH2, BEND3P2, CTD-2547E10.3, ZNF76, STAT4, SLC35F3, RPL12P25, CCDC150P1, CMKLR1, RBMX2, RP11-182E14.1, CTD-2547E10.6, RGS7, ARHGAP12, RP11-1212A22.7, CHST7, GGACT,
NPIPB9, SPTLC1P5, BTBD8, AC019097.7, SNX29P1, RGS1, PRCP, SCOC, TBL2, HEXIM1, RP11-330H6.5, TOP3BP1, RP11-100G15.10, TRAJ31, TRAV38-1, TRAV14DV4, RP11-622A1.1, VAV2, RP11-468O2.1, TRBV12-4, SUB1P4, CTD-2165H16.3, CYP2D6, JADE1, LSP1P3,
RP11-139E19.2, OAS1, HS3ST1, RCAN2, OSBPL9P2, CYTH4, OPN3, OR2A12, UBE2V1P9, FSAF1, PDZK1P1, NKIRAS2, TACC1, RP11-493E3.1, IPMKP1, PPP1R12BP2, EIF4EP1, FBXO38, SZT2, CSGALNACT2, SFT2D2, AC009120.3, FN3KRP, AURKAP1, MPPE1,
MLLT10, IL32, IFT81, PDIA3P2, RP11-1217F2.1, ZSCAN26, RP11-420B22.2, TRAJ49, CT45A2, AQP7P5, AQP7P2, RP11-407P15.2, ZNG1C, RP11-609L3.1, GNMT, GZMB, AQP7P1, OLFM5P, BATF, POU3F1, IL23A, SNX19P2, AGAP13P, TSPYL2, CAB39L,
ALKBH3, TBC1D10B, RP11-420L9.2, RP11-151G12.2, L3MBTL2, RPS15AP5, HIGD1A, MIEN1, AC020550.7, CTSH, PPP1R14A, ATP6V1F, AC005534.6, FAM169A, STAG3L5P, CXCL16, RP11-752P2.1, FBXO42, LITAF, ISY1, TMEM234, CD83, PIBF1, RP11-69H14.9, PTH2,
TICAM2, GPCPD1, CDK19, GZMH, NR4A3, SMIM29, PJVK, RP11-330L19.1, TOR3A, TMEM35A, SEPTIN7P1, TREX2, IGFLR1, CTC-505O3.1, SRPRB, RBX1, NDUFA10, TCEA2, HLA-G, GPR183, FAM81B, OSBPL9, SGF29, HYI, LMBRD1,
HNRNPA1P57, TMEM191A, OPCML, NUCKS1P1, MLYCD, GLMP, CTD-3018O17.6, CHIC1, CD3D, ACP5, POLH, MRPL40, ATP1A2, CYTIP, NIPA2, FP325317.1, CYB561A3, B2M, RP11-49P4.7, AC087392.1, COPG1, TREX1, MROH3P, STEAP1B, BCRP7,
GBP2, TMEM208, PACSIN1, SLC9A8, CDKN2D, ELMO2, CTB-23I7.1, AC109486.1, ATP5F1EP2, RP11-298A10.2, CCDC186, XCL2, CCDC50, SH3D19, RP11-320A16.1, MED10, RP11-570G20.1, RP11-526I8.2, RPL5P23, IL1RN, FMR1, ATP6V0B, SNX19P3, UPP1, PLA2G7,
SERTAD1, HLA-DPA1, PFDN1, HLA-DQB1, TTC16, NRDC, GPATCH8, HCST, HLA-DRB1, ENOX2, ZNF154, FABP5P7, CLEC4C, RGS2, SNX9, RPS26P13, CTC-454I21.3, MBIP, RP4-791K14.2, ANXA5, DEF8, STX18, LGALS3, NINJ1, PRMT2IP,
RP11-1223D19.5, IFI30, IL4I1, IGHE, MSC, PET100, CHLSN, HBEGF, TMEM163, ATP5F1E, RAET1G, CDC42SE2, GADD45B, COXFA4L3, LL0XNC01-116E7.4, PHETA1, CFAP97, TREM2, RP11-399N22.3, CYP27A1, B4GALT6, NAPG, RPL36AL, CUEDC2, C11orf24,
RP11-397D21.1, CH17-8C20.5, TMSB4XP4, DGKA, TCF4, KATNIP, CCL24, ISG20, AQP7, SLC2A6, PRR22, TBC1D23, SLC23A2, MARS1, TRAC, TXN, IL3RA, SLAMF8, PAIP1, SLC3A2, BICD2, AP000580.1, TLR9, VAMP1, WNT10A,
CDH9, ATP9A, LSP1, DUSP5, PRSS53, POLR2J2, RP11-801G16.2, RUBCNL, FAM13C, ATP6V0D1, RP11-745A24.2, CDKN1A, NFKB2, RP1-159A19.3, ARL4C, RP11-428P16.2, U2AF1L4, ORAI3, S100PBP, PSMC5, CTD-2014B16.2, RP11-77I22.4, CCR7, GAL3ST1, TSLIG1

Transcription factor: CREM (cAMP responsive element modulator)
